GOBP_CTP_BIOSYNTHETIC_PROCESS
Homo sapiens, MSigDB 2026.2.Hs, GO biological process

CTP biosynthetic process

Exact source: GO:0006241

Members (16):
- NME2 (NME/NM23 nucleoside diphosphate kinase 2)
- CTPS2 (CTP synthase 2)
- UCK2 (uridine-cytidine kinase 2)
- NME5 (NME/NM23 family member 5)
- CTPS1 (CTP synthase 1)
- NME4 (NME/NM23 nucleoside diphosphate kinase 4)
- NME7 (NME/NM23 family member 7)
- NME9 (NME/NM23 family member 9)
- UCKL1 (uridine-cytidine kinase 1 like 1)
- NME6 (NME/NM23 nucleoside diphosphate kinase 6)
- DHODH (dihydroorotate dehydrogenase (quinone))
- NME3 (NME/NM23 nucleoside diphosphate kinase 3)
- CAD (carbamoyl-phosphate synthetase 2, aspartate transcarbamylase, and dihydroorotase)
- UMPS (uridine monophosphate synthetase)
- NME1 (NME/NM23 nucleoside diphosphate kinase 1)
- UCK1 (uridine-cytidine kinase 1)
